Phenotype: abdominal ventral transverse muscle 1 founder cell
Species: Drosophila melanogaster
Database: FlyBase phenotype annotations (phenotypic class, or the anatomical structure affected)
Description: Muscle founder cell that generates an abdominal ventral transverse muscle 1 fiber (Cox and Baylies, 2005).
Identifier: FBbt:01000632
Parent terms: is a muscle founder cell; part of embryonic abdominal segment

Genes whose perturbation gives this phenotype (3):
- wg (wingless): wg<l-12> (heat sensitive) PMID:15647321; wg<PE6> PMID:15647321; wg<21.2> PMID:15647321; 3 more
- hh (hedgehog): hh<21> PMID:15647321
- Apc2 (Adenomatous polyposis coli 2): Apc2<d40> PMID:15647321
